Organism: Rattus norvegicus
Source: Rat Genome Database Pathway Ontology annotations
Evidence codes: ISO sequence orthology

Genes annotated directly: ISO from SMPDB (4):
- Ace (angiotensin I converting enzyme)
- Agt (angiotensinogen)
- Agtr1a (angiotensin II receptor, type 1a)
- Ren (renin)

Pathway: valsartan pharmacodynamics pathway
The pathway of valsartan-target interaction and of the biochemical or physiological responses to drug. The drug is an antagonist of the angiotensin II receptor type 1. Genetic variations can cause differences in the response of the organism to the drug.
Identifier: PW:0001689
Parent terms: is a valsartan drug pathway
